# Induced pluripotent stem cell, Undefined

Organism: Homo sapiens
Source: CellMarker 2.0
Tissue: Undefined
Condition: normal

Marker genes (43):
- ABCG2 (ATP binding cassette subfamily G member 2 (JR blood group)): company (PMID )
- Activin RIIB: company (PMID )
- ACVR1B (activin A receptor type 1B): reported as ALK4; company (PMID )
- ALPL (alkaline phosphatase, biomineralization associated): company (PMID )
- CBX2 (chromobox 2): company (PMID )
- DPPA3 (developmental pluripotency associated 3): company (PMID )
- FUT4 (fucosyltransferase 4): reported as SSEA-1; company (PMID )
- ITGA6 (integrin subunit alpha 6): reported as CD49f; company (PMID )
- ITGB1 (integrin subunit beta 1): reported as CD29; company (PMID )
- KLF4 (KLF transcription factor 4): company (PMID )
- KLF5 (KLF transcription factor 5): company (PMID )
- L1TD1 (LINE1 type transposase domain containing 1): company (PMID )
- LEFTY: company (PMID )
- LEFTY1 (left-right determination factor 1): company (PMID )
- LEFTY2 (left-right determination factor 2): reported as LEFTYA; company (PMID )
- LIN28A (lin-28 RNA binding posttranscriptional regulator A): reported as LIN28; company (PMID )
- LIN28B (lin-28 RNA binding posttranscriptional regulator B): company (PMID )
- NANOG (Nanog homeobox): company (PMID )
- OCT4A: company (PMID )
- OCT4B: company (PMID )
- Podocalyxin: company (PMID )
- POU5F1 (POU class 5 homeobox 1): company (PMID )
- SMAD2 (SMAD family member 2): company (PMID )
- SMAD3 (SMAD family member 3): company (PMID )
- SOX2 (SRY-box transcription factor 2): company (PMID )
- SSEA-3: company (PMID )
- SSEA-4: company (PMID )
- STAT3 (signal transducer and activator of transcription 3): company (PMID )
- SUZ12 (SUZ12 polycomb repressive complex 2 subunit): company (PMID )
- TACSTD2 (tumor associated calcium signal transducer 2): reported as TROP2; company (PMID )
- TBX2 (T-box transcription factor 2): company (PMID )
- TBX3 (T-box transcription factor 3): company (PMID )
- TBX5 (T-box transcription factor 5): company (PMID )
- TEX19 (testis expressed 19): company (PMID )
- THAP11 (THAP domain containing 11): company (PMID )
- TPBG (trophoblast glycoprotein): reported as 5T4; company (PMID )
- TRA-1-60(R): company (PMID )
- TRA-1-81: company (PMID )
- TRIM71 (tripartite motif containing 71): reported as LIN41; company (PMID )
- UTF1 (undifferentiated embryonic cell transcription factor 1): company (PMID )
- VSIR (V-set immunoregulatory receptor): reported as VISTA; company (PMID )
- ZFP42 (ZFP42 zinc finger protein): company (PMID )
- ZIC3 (Zic family zinc finger 3): company (PMID )

Cell Ontology: CL:0000034
